# thyroid hormone mediated signaling pathway (GO:0002154)

Organism: Homo sapiens
Source: miEAA, GO Annotations indirect mature

microRNAs (128):
hsa-miR-101-3p, hsa-miR-10a-5p, hsa-miR-1236-3p, hsa-miR-1238-5p, hsa-miR-125b-5p, hsa-miR-1263, hsa-miR-129-5p, hsa-miR-130a-3p, hsa-miR-130b-3p, hsa-miR-1321, hsa-miR-135b-3p, hsa-miR-137-3p, hsa-miR-140-3p, hsa-miR-143-5p, hsa-miR-149-3p, hsa-miR-1537-5p, hsa-miR-155-5p, hsa-miR-15b-3p, hsa-miR-15b-5p, hsa-miR-185-3p, hsa-miR-18a-5p, hsa-miR-200a-3p, hsa-miR-204-5p, hsa-miR-205-5p, hsa-miR-2276-5p,
hsa-miR-27a-3p, hsa-miR-28-5p, hsa-miR-301a-3p, hsa-miR-301b-3p, hsa-miR-30c-5p, hsa-miR-3139, hsa-miR-3152-5p, hsa-miR-3161, hsa-miR-3174, hsa-miR-320a-3p, hsa-miR-320b, hsa-miR-320c, hsa-miR-320d, hsa-miR-330-3p, hsa-miR-3659, hsa-miR-3663-5p, hsa-miR-3666, hsa-miR-3688-5p, hsa-miR-3689a-5p, hsa-miR-3689b-5p, hsa-miR-3689e, hsa-miR-3689f, hsa-miR-375-3p, hsa-miR-3926, hsa-miR-425-5p,
hsa-miR-4264, hsa-miR-4270, hsa-miR-4278, hsa-miR-4295, hsa-miR-4429, hsa-miR-4436b-5p, hsa-miR-4441, hsa-miR-4473, hsa-miR-4487, hsa-miR-452-5p, hsa-miR-454-3p, hsa-miR-4633-3p, hsa-miR-4658, hsa-miR-4671-3p, hsa-miR-4675, hsa-miR-4677-3p, hsa-miR-4679, hsa-miR-4707-3p, hsa-miR-4716-3p, hsa-miR-4723-5p, hsa-miR-4728-5p, hsa-miR-4731-5p, hsa-miR-4739, hsa-miR-4741, hsa-miR-4753-3p,
hsa-miR-4753-5p, hsa-miR-4756-5p, hsa-miR-4758-5p, hsa-miR-4778-5p, hsa-miR-4793-5p, hsa-miR-4797-3p, hsa-miR-5002-5p, hsa-miR-5004-5p, hsa-miR-5196-3p, hsa-miR-5698, hsa-miR-574-5p, hsa-miR-615-5p, hsa-miR-6499-3p, hsa-miR-6500-5p, hsa-miR-6509-3p, hsa-miR-6515-3p, hsa-miR-6732-5p, hsa-miR-6749-3p, hsa-miR-6754-5p, hsa-miR-6764-3p, hsa-miR-6785-5p, hsa-miR-6790-5p, hsa-miR-6794-3p, hsa-miR-6794-5p, hsa-miR-6795-3p,
hsa-miR-6805-5p, hsa-miR-6809-3p, hsa-miR-6824-3p, hsa-miR-6825-5p, hsa-miR-6826-3p, hsa-miR-6836-3p, hsa-miR-6846-5p, hsa-miR-6848-5p, hsa-miR-6867-5p, hsa-miR-6869-5p, hsa-miR-6870-3p, hsa-miR-6870-5p, hsa-miR-6874-5p, hsa-miR-6883-5p, hsa-miR-6887-3p, hsa-miR-708-5p, hsa-miR-7106-5p, hsa-miR-7111-5p, hsa-miR-7152-3p, hsa-miR-7154-3p, hsa-miR-765, hsa-miR-7974, hsa-miR-8055, hsa-miR-8081, hsa-miR-877-5p,
hsa-miR-891a-3p, hsa-miR-9-3p, hsa-miR-96-5p
